# Decreased circulating folate concentration

Organism: Homo sapiens
Source: Human Phenotype Ontology gene annotations

The concentration of folic acid in the blood circulation is below the lower limit of normal.

Genes with this phenotype in their diseases (5):
- HLA-DQA1 (major histocompatibility complex, class II, DQ alpha 1): celiac disease (OMIM:212750)
- HLA-DQB1 (major histocompatibility complex, class II, DQ beta 1): celiac disease (OMIM:212750)
- OTUD5 (OTU deubiquitinase 5): multiple congenital anomalies-neurodevelopmental syndrome, X-linked (OMIM:301056, 1/10)
- SLC46A1 (solute carrier family 46 member 1): hereditary folate malabsorption (OMIM:229050, 2/2)
- ZNF699 (zinc finger protein 699): DEGCAGS syndrome (OMIM:619488, 1/13)

Identifier: HP:0100507
Synonyms: Decreased circulating vitamin B9 concentration; Folate deficiency; Reduced blood folate concentration
Parent terms: is a Abnormal circulating folate concentration
